# heterotetrameric

Organism: Homo sapiens
Source: Harmonizome dataset GeneRIF Biological Term Annotations
Set type: biological term
Association: gene-biological term associations from literature-supported statements describing functions of genes
Measurement: association by literature curation

Genes (14):
- RAB25 (RAB25, member RAS oncogene family)
- ITPR3 (inositol 1,4,5-trisphosphate receptor type 3)
- ANXA2 (annexin A2)
- AP3B1 (adaptor related protein complex 3 subunit beta 1)
- IDH3B (isocitrate dehydrogenase (NAD(+)) 3 non-catalytic subunit beta)
- KCNQ5 (potassium voltage-gated channel subfamily Q member 5)
- ITPR1 (inositol 1,4,5-trisphosphate receptor type 1)
- S100A10 (S100 calcium binding protein A10)
- S100A6 (S100 calcium binding protein A6)
- OPTN (optineurin)
- VPS41 (VPS41 subunit of HOPS complex)
- KCNQ1 (potassium voltage-gated channel subfamily Q member 1)
- ITPR2 (inositol 1,4,5-trisphosphate receptor type 2)
- KCNH2 (potassium voltage-gated channel subfamily H member 2)
